Organism: Mus musculus
Source: miEAA, miRTarBase mature

microRNAs (4):
mmu-miR-181a-5p, mmu-miR-223-3p, mmu-miR-3073a-5p, mmu-miR-540-3p

microRNA set: Luzp2
